LCAM1
Homo sapiens, Harmonizome dataset DepMap CRISPR Gene Dependency

Poorly Differentiated Non-Small Cell Lung Cancer cell line (Cancer Dependency Map)

Link: https://depmap.org/portal/cell_line/ACH-002035
Set type: cell line
Association: gene-cell line associations by sensitivity of cell line to gene knockdown
Measurement: relative cell proliferation

Genes (849):
DCAF12L2, GABRR2, S1PR1, SLIT3, RUSF1, PBLD, AFP, ERCC8, C6orf118, TLR5, CBR3, GPD1L, PLA2G4A, AMIGO2, LHX2, LDAF1, CCDC160, RXFP3, RBMXL2, ASPRV1, XPNPEP1, KLK6, NPDC1, LILRA2, AQP11,
OSCAR, TRPM6, NOMO1, FASTKD1, ACTBL2, SHROOM3, IFT70A, KLHL33, ANXA6, GSC, PLSCR3, GHRL, PIK3IP1, ATL3, HPSE2, ST6GALNAC6, ACTA1, DNASE1, MON1B, BAIAP2L1, TSKS, PPBP, MTHFSD, MBD1, TMEM150C,
NKX1-2, EPHX1, CORO7, ERI1, SCD5, TMEM247, ZHX3, MT1H, LGALS3, CFAP206, ZC2HC1C, MRTFA, CCER2, INPP5A, ZNF556, RFLNA, KLHL26, IFI27L2, HOXB3, S1PR4, NEURL1B, SIPA1L3, GRIN2D, MATK, RARRES1,
PARP8, HYAL3, PRDM15, ACTL7B, GGA2, DAPL1, P2RX2, NDEL1, SBK1, MNDA, TSPAN16, IZUMO1, RSPH6A, MGAT3, LNPK, NSMF, CASTOR1, TFPI2, SCX, PKP1, MYBPC2, MCHR1, TTC33, SLC22A3, HACL2,
XBP1, PTH1R, IFT122, BABAM2, UBR2, SDC3, COL5A1, ATP9A, SNAP47, PUS1, TTPAL, GM2A, RNF207, ACTG2, ABCC10, CRTC1, B4GALT7, SPACDR, TBX6, SLITRK6, ZNF628, TSPAN4, S100Z, HOXD9, MPP4,
KRT81, OR2Z1, LHFPL5, FCN1, ZDHHC22, DCAF12, CFAP52, TEX9, KIRREL2, GTPBP3, TOR4A, ZIC1, NFKBIB, B3GALNT2, MOSPD3, ANXA7, CEP104, LIPE, TMPRSS11B, FYB1, ZC3H12A, MEGF9, VCF1, SGCA, ADAMTS6,
CC2D1A, PIN1, CYB561, AZIN2, POU3F3, EPB41L4A, CSRP2, SFXN4, ZNF142, FHOD1, ATP13A2, KCTD18, KCNG3, CCHCR1, ATP6V1G2, BOK, SLC39A8, TANK, EFEMP2, CRISP3, SLC44A2, CYP1B1, CP, PEX12, KL,
EHMT1, TRAK2, LRRC73, SESN1, SPNS2, CTRC, ASF1A, ZC3H7B, ALDH3B2, TRPC3, HMBS, AXL, PCSK4, TCN2, PLK2, SAPCD2, B3GAT1, DSC1, SEC14L3, LYL1, CASKIN2, ASPNAT, RWDD3, CHRND, NEU3,
IGIP, C2CD4D, GZMB, CD300E, PARP14, CLDN12, SYP, PRR15L, B9D1, PAQR3, ZNF32, HMOX2, GRIP1, UGT2A3, STAU1, SPATA2L, GABPB2, RAB3A, SMIM1, GDF5, CELA2A, GOLGA3, PGLS, RCAN2, VSTM2A,
INSL3, B4GALNT3, FAM131C, CUL9, CELA3A, SMAP2, HELQ, GIPR, SLC4A1AP, RIT1, PRG2, SNX12, MTHFD2L, PACS1, CYTL1, CYB561D1, TRNP1, NT5C1A, ALS2, IGSF8, RNF10, ADAM20, KCTD16, TMPPE, EPS8L1,
TRO, CDIP1, LURAP1, FOXRED2, OLFM2, GP1BB, POU1F1, PARP9, NSD3, GPR4, ADAMTS10, FLNB, CNBD1, STK25, PSG2, TMEM65, LTK, GPR173, PRSS35, SLC35D3, OR2C3, SSTR4, COQ6, PRR27, WDR47,
ATP10B, SLAMF9, MOB3B, RAB33B, SEMG1, BNIP5, RXYLT1, DYSF, ABCA12, ZNF232, TACO1, CEP170, OR51M1, ECHDC2, SPMIP6, SIGLECL1, SGO2, SYCE1L, NTF3, LTB4R, TEPSIN, FGF18, DBF4B, PSD, ZBTB49,
NWD1, LMOD3, TSSK4, PCNT, MYO18B, AP1G2, KCND3, FIGLA, WBP2, CALML5, PREP, RPRML, NRBP2, SLC25A34, KCNC4, C5orf52, SEC24D, BLOC1S3, HIPK1, DRC10, TRMU, ALKAL1, FUCA1, HOXA6, HOXA2,
CRACD, SEC61A2, IHH, EEF1A2, RHOT2, TIGAR, GP6, GPER1, CXCL11, IL25, NR4A2, ANAPC16, CGAS, HDAC1, PIF1, C4orf17, FBXO40, SLC19A3, NECTIN3, RFX2, SLC35G1, SLC35D1, ARTN, REEP1, CXCL9,
C14orf93, PRUNE2, PRSS12, SUMF2, FXR2, BCL7C, TACR2, RBP3, DHDH, TACC1, PCSK1N, FLRT2, NUP210, GTF2IRD1, ACY1, MECR, ANXA8, SELENOV, H3C3, TMEM106B, OR14A16, DRC5, GPR27, NPR1, RCE1,
NAGLU, PCOLCE, SNORC, NT5DC2, MIEF2, HSPB6, ATP13A1, SLC22A14, XYLB, MICAL2, NPAS1, GARRE1, CLSTN2, CDC42BPG, WASHC2C, KIR2DL4, KCNH4, ATP1A2, NIF3L1, WDR59, CDH15, IQCF1, CLN5, RNF180, FRS2,
HES7, DRD3, RIMS4, TOMM6, ZNF225, SORBS1, TSHR, ART1, JRKL, PKDCC, GPR152, CDK3, SNX5, HSD11B1L, GBP1, LIME1, NGLY1, PAFAH2, MYLK3, GSTM4, PEX10, NT5DC3, RAB15, PEBP4, EPCAM,
OR8S1, AKTIP, MINDY1, B4GALT6, NAT8, NAGPA, SLC7A8, UVRAG, OR10K2, PLEKHM3, BEST2, CTSD, TBC1D9B, BTNL8, SGCE, FGFR1, CDK17, CYP27C1, CIZ1, COMMD5, EPYC, APOBEC3H, SORCS3, LRP3, HOXA11,
PIGX, PON1, RASAL3, MAB21L3, OR10K1, TMEM82, TP53INP2, PER2, FSTL5, GJC3, NAT9, MYBPHL, CEMIP, H3C10, PDSS2, PPME1, TP53AIP1, TM7SF2, ZFYVE1, RGMA, KLK4, SLC5A2, APLN, TNIP3, ZNF785,
MBLAC1, CDKN2D, ULBP3, ZNF766, MYH7, ARHGEF2, LLGL1, IFIH1, ADAMTSL4, DGAT2, CDK10, CHST8, PGM2, USF1, RAB5C, SIGLEC7, RHOBTB2, WDFY1, CES1, GSTA3, CORO1A, PAGR1, EMP1, GAS1, ZDHHC12,
PARP1, TMEM11, CCIN, SPAG9, OCEL1, REM2, PRR19, RILPL1, ITGA2B, OTOA, EFS, MTCH2, ZMYND10, RB1CC1, MTMR11, ZNF845, MYO18A, ALDH4A1, NUDT17, TMCC1, FAM110D, TEKTL1, REG3A, TMEM144, HDHD5,
SEPTIN9, SLC6A16, DBP, CHRDL2, OR9K2, SLC4A9, DHX29, NEFH, ALX4, MYO3B, CRYGC, HELLS, HORMAD2, DUOXA1, OR2S2, ZNF703, ARHGEF39, HELZ, TAS1R3, GNA14, C1orf53, NOMO2, THUMPD1, FOXRED1, CSNK1G1,
ADGRE5, ACSL1, PBX4, WDR4, CYSRT1, MINAR1, UBE2K, ZNF326, RAB25, ZNF268, UNG, COQ7, TBC1D10B, CDH8, CCDC97, RIDA, GRAMD1A, PHIP, PLIN5, CCL5, PPIF, SV2C, PIKFYVE, GPD2, CYTIP,
PLCH2, CLDN8, HTT, CNTN3, DCAKD, SUCLG1, RASA3, ADAMTS2, PAPLN, RHOD, RAB14, TNIP1, RNASEH1, TNP2, RIMKLB, ARSD, GPANK1, DCPS, CARNS1, THEM5, MSS51, TNRC18, KRT20, ARHGAP8, ACOX3,
HPD, FAT4, PDE4A, CST9L, BBS2, POMGNT1, NLN, GP1BA, STK16, MTO1, STK11, GGNBP2, CFAP100, ADPRS, MDK, MSRA, CAMSAP2, ANO4, CLK2, SMIM3, VWF, TNR, RNF43, MS4A5, PPIL3,
CRYGB, OOSP2, DQX1, INA, NR3C2, SLC37A2, IL26, APMAP, KCNK7, FAM162B, SEC14L6, MAP3K10, GLB1L2, ZNRF2, PNMT, KREMEN1, MAIP1, ITGB1BP1, PTH2, TCERG1L, PNLIPRP1, ATP4A, SDK2, HEPACAM2, ZKSCAN1,
PYCR3, YBX2, SRMS, CARS2, ARHGEF10L, TTC19, MAP1B, KCNJ3, OR6Y1, HOXB6, KRT28, ELMO2, SAFB, EGR2, FABP3, PPT2, NAXE, CYTH4, HCN3, ITFG1, BORCS7, DENND4B, LNX1, CYP11A1, TMEM230,
N4BP1, NLGN4X, TSSK6, L3MBTL1, SIGLEC15, MYO1B, DOLPP1, MORC2, BSN, PABIR1, PAH, LGALS3BP, DNAH5, CERS2, GCSH, SYT5, PEX1, EMC6, RELCH, SNX15, SCAMP5, MGAT2, BICC1, DPM1, FAM110C,
SOX8, MSTN, TEX11, NEDD4, SNX27, ITIH2, GDF1, GPATCH3, GPR137B, DNAH10, CETP, CEL, RNASE9, RLF, NPB, ITGB4, TOP3B, TUSC2, CNTNAP3, CALML4, CAPN9, PTBP2, SMCO1, BCKDK, SPO11,
H1-6, JPH2, NEK10, VDR, WNK4, GHITM, CIMIP4, FZD7, UBXN11, CCDC88B, LMOD2, BHMT, SLC41A2, TRMT13, SAC3D1, SLC4A2, GCAT, OR2T4, MLX, CLEC1B, RAB8B, MPV17L, PLS1, TMEM151B, ART5,
PDGFRB, FLII, TLR1, GPR176, NDUFAF7, PTGIR, SH3BP5L, TEDC1, PADI3, CD101, NABP2, ANKAR, KIAA0586, ERAP1, AP2A2, IBA57, ADAT1, TMEM263, ZP1, DYDC1, BARHL2, LMTK1, SCIMP, PTDSS1, ZEB1,
CAPN2, CA1, SACK1C, RSPO2, RABIF, LRRC8E, GGN, CCDC157, FIBP, CMIP, OR4K2, ZNF251, FMNL1, ANO3, SPNS1, PGBDF, IFNL1, HAO2, NEURL4, PFN3, MPND, GREM2, ZSCAN16, HIC1, PGM3,
CXorf38, DLX1, OR6X1, C1RL, ENOPH1, COL3A1, CMTM6, INHBE, CEND1, CAPN14, WNT11, E2F5, CLIP3, PAX6, GOLGA6B, KCNQ5, CLIC3, PTK7, RRAGC, ZBTB7A, FRA10AC1, APOD, HNRNPDL, CPS1, SPATA46,
GSDMC, ARHGAP22, RHOF, KRTAP8-1, B4GALT3, POFUT4, CAMLG, DEFB134, MYH15, PXN, CTSF, NRIP3, ABCB9, MYOM3, USP4, REEP2, ZNF239, FXYD3, ZNF791, OBI1, OXER1, YWHAB, IGFBP7, ATP5MC1
